Organism: Homo sapiens
Source: Enrichr library PFOCR Pathways 2023
Set type: genes read from a pathway figure of a published paper
Resource: https://pfocr.wikipathways.org/

Genes (12):
- CSF1 (colony stimulating factor 1)
- CSF1R (colony stimulating factor 1 receptor)
- GRB2 (growth factor receptor bound protein 2)
- MAK (male germ cell associated kinase)
- NFATC1 (nuclear factor of activated T cells 1)
- OSCAR (osteoclast associated Ig-like receptor)
- PLCG2 (phospholipase C gamma 2)
- SRC (SRC proto-oncogene, non-receptor tyrosine kinase)
- SYK (spleen associated tyrosine kinase)
- TRAF6 (TNF receptor associated factor 6)
- TREM2 (triggering receptor expressed on myeloid cells 2)
- VAV3 (vav guanine nucleotide exchange factor 3)

Gene set: PMC7317091 F1
Study: PMC7317091
